# Mouse 141 L3 IT ENTm

Organism: Mus musculus
Source: Enrichr library Allen Brain Atlas 10x scRNA 2021
Set type: marker genes of a cell type
Resource: https://portal.brain-map.org/

Up-regulated or higher (8):
- Dgcr6 (DiGeorge syndrome critical region gene 6)
- Gm20063 (predicted gene, 20063)
- Kitl (kit ligand)
- Trps1 (transcriptional repressor GATA binding 1)
- Igfbp5 (insulin-like growth factor binding protein 5)
- Rb1 (RB transcriptional corepressor 1)
- Nrep (neuronal regeneration related protein)
- Fbxo2 (F-box protein 2)

Down-regulated or lower (20):
- Amph (amphiphysin)
- Arfgef3 (ARFGEF family member 3)
- Arhgef12 (Rho guanine nucleotide exchange factor 12)
- Cplx2 (complexin 2)
- Dnm3 (dynamin 3)
- Eef2 (eukaryotic translation elongation factor 2)
- Efhd2 (EF hand domain containing 2)
- Frmpd4 (FERM and PDZ domain containing 4)
- Gria1 (glutamate receptor, ionotropic, AMPA1 (alpha 1))
- Grid2 (glutamate receptor, ionotropic, delta 2)
- Lrrtm3 (leucine rich repeat transmembrane neuronal 3)
- Nedd4 (neural precursor cell expressed, developmentally down-regulated 4)
- Nefl (neurofilament, light polypeptide)
- Neurod2 (neurogenic differentiation 2)
- Plxna4 (plexin A4)
- Rplp0 (ribosomal protein lateral stalk subunit P0)
- Rps20 (ribosomal protein S20)
- Slc24a3 (solute carrier family 24 (sodium/potassium/calcium exchanger), member 3)
- Tenm1 (teneurin transmembrane protein 1)
- Zfp385b (zinc finger protein 385B)
